regulation of DNA biosynthetic process (GO:2000278)
Mus musculus, miEAA, GO Annotations indirect mature

microRNAs (17):
- mmu-miR-539-5p
- mmu-miR-344e-3p
- mmu-miR-1264-3p
- mmu-miR-150-5p
- mmu-miR-124-3p
- mmu-miR-291b-3p
- mmu-miR-665-3p
- mmu-miR-128-3p
- mmu-miR-10b-5p
- mmu-miR-129-5p
- mmu-miR-410-3p
- mmu-miR-291a-3p
- mmu-miR-302d-3p
- mmu-miR-344d-3p
- mmu-miR-5127
- mmu-miR-295-3p
- mmu-miR-294-3p
